Organism: Gallus gallus
Source: Gene Ontology annotations
Aspect: molecular function
Evidence codes: IBA biological aspect of ancestor; IEA electronic annotation

Genes annotated directly (1):
- BIN1 (bridging integrator 1): enables, IBA; IEA

Genes annotated directly: enables, IEA (6):
- FYN (FYN proto-oncogene, Src family tyrosine kinase)
- TTBK1 (tau tubulin kinase 1)
- CLU (clusterin)
- PICALM (phosphatidylinositol binding clathrin assembly protein)
- BAG2 (BAG cochaperone 2)
- HSP90AB1 (heat shock protein 90 alpha family class B member 1)

GO term: tau protein binding
Binding to tau protein. tau is a microtubule-associated protein, implicated in Alzheimer's disease, Down Syndrome and ALS.
Identifier: GO:0048156
Parent terms: is a cytoskeletal protein binding
